Disease: atrial standstill 1
Species: Homo sapiens
Database: Alliance of Genome Resources disease annotations
Description: A heart conduction disease that is characterized by a transient or permanent absence of electrical and mechanical atrial activity and that has material basis in coinheritance of a variant in the SCN5A gene in combination with a rare connexin-40 genotype.
Identifier: DOID:0080662
Synonyms: Atrial Cardiomyopathy with Heart Block; Atrial Standstill; Atrial Standstill 1, Digenic; ATRST1; familial cardiomyopathy with conduction disturbance
Parent terms: is a autosomal dominant disease; is a heart conduction disease; is a Atrial Dilation and Standstill; is a Heart Block
Evidence codes: IAGP association of genotype and phenotype

Associated genes (1):
- GJA5 (gap junction protein alpha 5): implicated, IAGP
